double-stranded DNA binding
Rattus norvegicus, Gene Ontology annotations

Binding to double-stranded DNA.

Identifier: GO:0003690
Synonyms: dsDNA binding
Parent terms: is a DNA binding
Child terms with annotated genes: double-stranded telomeric DNA binding (9); left-handed Z-DNA binding (1); double-stranded methylated DNA binding (7); mismatched DNA binding (13); hemi-methylated DNA-binding (4); supercoiled DNA binding (12); DNA-DNA tethering activity (7); sequence-specific double-stranded DNA binding (1286)
Aspect: molecular function
Further genes annotated only to more specific terms: 1219
Evidence codes: IBA biological aspect of ancestor; IDA direct assay; IEA electronic annotation; IMP mutant phenotype; ISO sequence orthology; ISS sequence or structural similarity; NAS non-traceable author statement; TAS traceable author statement

Genes annotated directly (80):
- Ascl1 (achaete-scute family bHLH transcription factor 1): enables, IDA PMID:9521744
- Foxa2 (forkhead box A2): enables, IDA PMID:10024498; IDA PMID:17408383; ISO
- Klf6 (KLF transcription factor 6): enables, IDA PMID:9689109
- Pou3f4 (POU class 3 homeobox 4): enables, IDA PMID:9372951
- Nfkb1 (nuclear factor kappa B subunit 1): enables, IDA PMID:14576180; IDA PMID:9718198
- Zbtb16 (zinc finger and BTB domain containing 16): enables, IDA PMID:14657020
- Stat5b (signal transducer and activator of transcription 5B): enables, IDA PMID:11064147; IEA
- Nfic (nuclear factor I/C): enables, IDA PMID:10521600
- Foxa1 (forkhead box A1): enables, IDA PMID:10024498
- Msh6 (mutS homolog 6): contributes to, IEA; ISO
- Fos (Fos proto-oncogene, AP-1 transcription factor subunit): enables, IDA PMID:10830307; IDA PMID:2105492; IEA
- Nup153 (nucleoporin 153): enables, IDA PMID:8422679
- Rad50 (RAD50 double strand break repair protein): enables, IDA PMID:21956462
- Pax4 (paired box 4): enables, IDA PMID:10601637; IEA
- Hmgb2l2 (high mobility group box 2 like 2): enables, TAS PMID:11279268; ISO
- Thrb (thyroid hormone receptor beta): enables, IDA PMID:15766871
- Rxra (retinoid X receptor alpha): contributes to, IDA PMID:17483744 | enables, ISO
- Rfc1 (replication factor C subunit 1): enables, IDA PMID:9826522
- Pcid2 (PCI domain containing 2): enables, IEA; IBA
- Sprtn (SprT-like N-terminal domain): enables, ISS; IEA; ISO
- Cebpg (CCAAT/enhancer binding protein gamma): enables, IDA PMID:1377818
- Stat5a (signal transducer and activator of transcription 5A): enables, IDA PMID:11064147; IDA PMID:8584036; IEA
- H1f4 (H1.4 linker histone, cluster member): enables, IDA PMID:9109385; IBA
- Maf (MAF bZIP transcription factor): enables, IDA PMID:9571165
- LOC257642: enables, IDA PMID:11713263
- Foxd3 (forkhead box D3): enables, IMP PMID:7683413
- Nr1h4 (nuclear receptor subfamily 1, group H, member 4): contributes to, IDA PMID:15047603
- Zfp148 (zinc finger protein 148): enables, IDA PMID:8943318
- Zfp386 (zinc finger protein 386 (Kruppel-like)): enables, IMP PMID:9655926
- Nr5a2 (nuclear receptor subfamily 5, group A, member 2): enables, IDA PMID:8668203
- Hnf1a (HNF1 homeobox A): enables, IDA PMID:14561216; IEA
- Cdx2 (caudal type homeo box 2): enables, IDA PMID:12223343
- Rbck1 (RANBP2-type and C3HC4-type zinc finger containing 1): enables, IDA PMID:9514928
- Usf1 (upstream transcription factor 1): enables, IDA PMID:17408383
- Hmgb1 (high mobility group box 1): enables, IDA PMID:11024186; ISO
- Sycp1 (synaptonemal complex protein 1): enables, ISS; IBA; ISO
- Sarm1 (sterile alpha and TIR motif containing 1): enables, ISS; IEA; ISO
- Fosb (FosB proto-oncogene, AP-1 transcription factor subunit): enables, IDA PMID:10830307; IEA
- Elk1 (ETS transcription factor ELK1): enables, IDA PMID:11557580
- Tcf4 (transcription factor 4): enables, IDA PMID:7913462
- Aim2 (absent in melanoma 2): enables, IBA; IEA; ISO
- Junb (JunB proto-oncogene, AP-1 transcription factor subunit): enables, IDA PMID:10830307; IDA PMID:10837920; IEA
- Tp63 (tumor protein p63): enables, IDA PMID:11850815
- Jun (Jun proto-oncogene, AP-1 transcription factor subunit): enables, IDA PMID:10830307; IDA PMID:10837920; IDA PMID:14512277; IEA
- Neurog3 (neurogenin 3): enables, IDA PMID:9130143
- Zeb1 (zinc finger E-box binding homeobox 1): enables, IDA PMID:8769566
- Nfib (nuclear factor I/B): enables, IDA PMID:10521600
- Myc (MYC proto-oncogene, bHLH transcription factor): enables, IDA PMID:15139290
- Usf2 (upstream transcription factor 2, c-fos interacting): enables, IDA PMID:17408383
- Hmgb2 (high mobility group box 2): enables, TAS PMID:11279268; ISS; ISO
- Jund (JunD proto-oncogene, AP-1 transcription factor subunit): enables, IDA PMID:10830307; IDA PMID:10837920; IEA
- Nr3c2 (nuclear receptor subfamily 3, group C, member 2): enables, IDA PMID:8618925
- Nucks1 (nuclear casein kinase and cyclin-dependent kinase substrate 1): enables, TAS PMID:12413487; NAS PMID:1627131; IBA; ISO
- Fosl2 (FOS like 2, AP-1 transcription factor subunit): enables, IDA PMID:10830307; IEA
- Jdp2 (Jun dimerization protein 2): enables, IDA PMID:9154808; IEA
- Xrcc5 (X-ray repair cross complementing 5): contributes to, IDA PMID:14576192; IBA
- Pola1 (DNA polymerase alpha 1, catalytic subunit): enables, IDA PMID:7670930
- Mapk1 (mitogen activated protein kinase 1): enables, IDA PMID:26950759
- Zcchc3 (zinc finger CCHC-type containing 3): enables, IEA; IBA; ISO
- Pax6 (paired box 6): enables, IDA PMID:12370174
- Eloa (elongin A): enables, TAS PMID:8244996
- Cgas (cyclic GMP-AMP synthase): enables, IBA; IEA; ISO
- Hmgb2l1 (high mobility group box 2-like 1): enables, TAS PMID:11279268; ISS; ISO
- Msh5 (mutS homolog 5): contributes to, IBA
- Msh4 (mutS homolog 4): contributes to, IBA
- Akap8 (A-kinase anchoring protein 8): enables, IDA PMID:8125992
- Neurod1 (neuronal differentiation 1): enables, IDA PMID:10101232
- Hes5 (hes family bHLH transcription factor 5): enables, IDA PMID:1400497
- Hes2 (hes family bHLH transcription factor 2): enables, IDA PMID:8354270
- Rela (RELA proto-oncogene, NF-kB subunit): enables, IDA PMID:15980038; IDA PMID:9585425
- Klf4 (KLF transcription factor 4): enables, IDA PMID:12034813
- Sp1 (Sp1 transcription factor): enables, IDA PMID:10837920; IEA; ISO
- Nr3c1 (nuclear receptor subfamily 3, group C, member 1): enables, IDA PMID:8618925
- Fev (FEV transcription factor, ETS family member): enables, IDA PMID:9468386
- Gata6 (GATA binding protein 6): enables, IDA PMID:10851229
- Xrcc6 (X-ray repair cross complementing 6): contributes to, IDA PMID:14576192; IBA | enables, IEA; ISO
- Egr1 (early growth response 1): enables, IDA PMID:10837920
- Hnrnpk (heterogeneous nuclear ribonucleoprotein K): enables, IDA PMID:16519889
- Msh2 (mutS homolog 2): contributes to, IBA; ISO
- Cenpx (centromere protein X): contributes to, ISO

Genes annotated directly: enables, ISO (29):
Aff3, Aptx, Cry1, Ddx11, Ddx60, Defb1, Ercc5, Fbh1, Hnrnpdl, Hnrnpu, Kin, Lmnb1, Men1, Mnda, Nlrp1a, Pin4, Pparg, Pura, Purb, Rad18, Rad51ap1, Rad51b, Stat1, Stat4, Tdg,
Tef, Wdr48, Wt1, Zmynd11

Genes annotated directly: enables, IEA; ISO (21):
- Banf1 (barrier to autointegration nuclear assembly factor 1)
- Cggbp1 (CGG triplet repeat binding protein 1)
- Dhx35 (DEAH-box helicase 35)
- Dhx9 (DExH-box helicase 9)
- Lsm14a (LSM14A mRNA processing body assembly factor)
- Neil3 (nei-like DNA glycosylase 3)
- Nkx2-8 (NK2 homeobox 8)
- Nthl1 (nth-like DNA glycosylase 1)
- Polg2 (DNA polymerase gamma 2, accessory subunit)
- Polr3f (RNA polymerase III subunit F)
- Prkdc (protein kinase, DNA-activated, catalytic subunit)
- Rad51 (RAD51 recombinase)
- Rexo4 (RNA exonuclease 4)
- Rig1 (RNA sensor RIG-1)
- Smad3 (SMAD family member 3)
- Sp3 (Sp3 transcription factor)
- Sub1 (SUB1 regulator of transcription)
- Tardbp (TAR DNA binding protein)
- Top1 (DNA topoisomerase I)
- Trex1 (three prime repair exonuclease 1)
- Zmpste24 (zinc metallopeptidase STE24)

Genes annotated directly: enables, IBA (15):
Camta1, Dmc1, H1f1, H1f10, H1f2, H1f5, H1f7, H1f8, H4f3, Hils1, LOC102556096, LOC120093168, LOC148001820, Psmc3ip, Smc3

Genes annotated directly: enables, IEA (12):
- Zfp708 (zinc finger protein 708)
- Zfp266 (zinc finger protein 266)
- Znf454 (zinc finger protein 454)
- Pax1 (paired box 1)
- Mnd1 (meiotic nuclear divisions 1)
- Fosl1 (FOS like 1, AP-1 transcription factor subunit)
- Hnf1b (HNF1 homeobox B)
- Mcm10 (minichromosome maintenance 10 replication initiation factor)
- Pax9 (paired box 9)
- Zfp719 (zinc finger protein 719)
- Arid4a (AT-rich interaction domain 4A)
- Atf3 (activating transcription factor 3)

Genes annotated directly: enables, IBA; ISO (5):
- Whr1 (winged helix repair factor 1)
- H1f0 (H1.0 linker histone)
- Setmar (SET and mariner transposase domain methyltransferase)
- Tdp1 (tyrosyl-DNA phosphodiesterase 1)
- H1f6 (H1.6 linker histone, cluster member)

Genes annotated directly: enables, ISS; ISO (5):
Brca2 Pqbp1 Smad2 Nr4a1 Mterf1

Shown not to apply (2):
- C1h19orf33 (similar to human chromosome 19 open reading frame 33): enables, ISO
- Park7 (Parkinsonism associated deglycase): enables, ISO
